Organism: Gallus gallus
Source: Gene Ontology annotations
Aspect: molecular function
Evidence codes: IBA biological aspect of ancestor; IEA electronic annotation

Genes annotated directly (1):
- SPHK1: enables, IEA; IBA

GO term: sphingosine kinase activity
Catalysis of the reaction: a sphingoid base + ATP = a sphingoid 1-phosphate + ADP + H+.
Identifier: GO:0008481
Parent terms: is a lipid kinase activity; is a phosphotransferase activity, alcohol group as acceptor
